CLN8 (Homo sapiens): relations recorded in curated interaction databases

CLN8 interacts with ARL6IP5 (BioGRID) [PMID 23142642]; BNIP3 (BioGRID) [PMID 23142642]; BNIP3L (BioGRID) [PMID 23142642]; CD9 (BioGRID) [PMID 23142642]; CYB5B (BioGRID) [PMID 23142642]; ERG28 (BioGRID) [PMID 23142642]; FZD7 (IntAct/BioGRID) [PMID 28298427]; GABARAPL2 (BioGRID) [PMID 23142642]; GPM6B (BioGRID) [PMID 23142642]; MTX1 (BioGRID) [PMID 23142642]; NDRG2 (BioGRID) [PMID 23142642]; PDIA6 (BioGRID) [PMID 23142642]; PLP1 (BioGRID) [PMID 23142642]; PLP2 (BioGRID) [PMID 23142642]; PTPRN (BioGRID) [PMID 23142642]; RRP15 (BioGRID) [PMID 23142642]; RTN4 (BioGRID) [PMID 23142642]; SELENOK (BioGRID) [PMID 23142642]; SPCS2 (BioGRID) [PMID 23142642]; STX8 (BioGRID) [PMID 23142642]; TMEM107 (BioGRID) [PMID 23142642]; TMEM11 (BioGRID) [PMID 23142642]; TMEM128 (BioGRID) [PMID 23142642]; TMEM134 (BioGRID) [PMID 23142642]; TMEM147 (BioGRID) [PMID 23142642].
CLN8 interacts with TMEM14A (BioGRID) [PMID 23142642]; TUBB4A (BioGRID) [PMID 23142642]; UBC (BioGRID) [PMID 23142642]; USP40 (BioGRID) [PMID 35605301]; VAPA (BioGRID) [PMID 23142642]; YIPF6 (BioGRID) [PMID 23142642]; ZUP1 (BioGRID) [PMID 23142642].